WP_SMITH_MAGENIS_AND_POTOCKI_LUPSKI_SYNDROME_COPY_NUMBER_VARIATION
Homo sapiens, MSigDB 2026.2.Hs, WikiPathways

Smith Magenis and Potocki Lupski syndrome copy number variation

Exact source: WP5381

Members (159):
DRC8, IFT46, IFT74, IFT27, GPR85, RAB8A, BCL6, CRY1, FHOD1, PRKAB1, MED9, IFT22, DRC11, SHMT1, BMAL1, MAEA, COPS7A, CLTC, GRIP1, CLEC16A, BLM, IFT25, FERD3L, RHOA, IFT70B,
ATPAF2, DENR, YAP1, MIGA1, PTEN, TOLLIP, ROCK1, BAX, CDK1, CARM1, ARMC8, SREBF1, DRC2, CREB1, IFT80, PRKAA1, COPS3, HES6, RELA, MYO15A, BIRC2, IFT54, PPP1R14A, IL1B, FNIP1,
COPS6, C9orf72, TLR4, ATG13, HBP1, GPS1, MYH2, IFT38, ALKBH5, PLD6, APP, TFEB, TOM1L2, IFT20, IFT88, MYO16, FLII, MLST8, IRF8, IFT57, GID4, CLTB, MIEF2, PEMT, RB1CC1,
LLGL1, TOP3A, DRC5, NFKB1, PER1, SMCR5, RNF41, BCL2L11, RAB39B, MIGA2, DRC4, SMCR2, RAB10, APBB1, PRKN, MKLN1, FOXA2, MYD88, ULK1, CRY2, RPTOR, TP53, COPS4, PARD6B, MYC,
DRC9, TNFRSF13B, NR1H3, IFT81, IFT52, COPS8, USP8, NT5M, CLOCK, PARD3, IFT172, MAP3K14, LDHA, FBXL13, LIMK1, TNF, RRAGA, JUN, SMCR8, RMND5A, MPRIP, RANBP9, TNFSF13, FOXA1, RMI2,
STAT3, DRG2, MTOR, WDR41, DRC7, NR1H2, DRC1, PPP1R12A, DRC10, WDR26, PRKCI, ETV5, CLTA, RASD1, WWTR1, PRDM1, ARG2, GDI2, RAI1, COPS2, RMI1, PRKAG2, CFL2, G6PC1, COPS5,
ITPK1, FLCN, DRC3, FNIP2, TFE3, ATG101, IFT56, PCK1, MIR33B
